Set: t66-lung_female_8w
Species: Rattus norvegicus (genes given as human orthologs)
Database: Harmonizome dataset MoTrPAC Rat Endurance Exercise Training
Description: rat tissue sample identified by [tissue]_[sex]_[age in weeks] (Molecular Transducers of Physical Activity Consortium)
Set type: tissue sample
Association: gene-tissue sample association by differential expression of gene across tissue samples
Measurement: gene expression by RNA-seq

High expression (1):
- SLC45A4 (solute carrier family 45 member 4)

Low expression (1):
- DCUN1D2 (defective in cullin neddylation 1 domain containing 2)
